proton-transporting V-type ATPase complex (GO:0033176)
Homo sapiens, miEAA, GO Annotations indirect mature

microRNAs (209):
hsa-let-7a-5p, hsa-let-7b-5p, hsa-let-7c-5p, hsa-let-7d-5p, hsa-let-7e-5p, hsa-let-7f-5p, hsa-let-7g-5p, hsa-let-7i-5p, hsa-miR-1-3p, hsa-miR-1183, hsa-miR-1226-3p, hsa-miR-1226-5p, hsa-miR-1237-5p, hsa-miR-1249-5p, hsa-miR-1273h-5p, hsa-miR-1283, hsa-miR-1286, hsa-miR-1321, hsa-miR-138-1-3p, hsa-miR-140-3p, hsa-miR-148b-3p, hsa-miR-149-3p, hsa-miR-155-5p, hsa-miR-15a-5p, hsa-miR-1827,
hsa-miR-185-5p, hsa-miR-1910-3p, hsa-miR-1915-3p, hsa-miR-194-5p, hsa-miR-196a-5p, hsa-miR-196b-3p, hsa-miR-196b-5p, hsa-miR-204-3p, hsa-miR-218-5p, hsa-miR-219b-3p, hsa-miR-24-3p, hsa-miR-2467-3p, hsa-miR-26b-5p, hsa-miR-299-5p, hsa-miR-302a-5p, hsa-miR-302f, hsa-miR-30b-3p, hsa-miR-30c-1-3p, hsa-miR-30c-2-3p, hsa-miR-3122, hsa-miR-3130-3p, hsa-miR-3147, hsa-miR-3155a, hsa-miR-3155b, hsa-miR-3158-5p,
hsa-miR-3177-3p, hsa-miR-3190-5p, hsa-miR-3195, hsa-miR-320e, hsa-miR-335-5p, hsa-miR-3609, hsa-miR-361-5p, hsa-miR-3612, hsa-miR-3613-3p, hsa-miR-3614-5p, hsa-miR-3622a-5p, hsa-miR-3661, hsa-miR-3675-3p, hsa-miR-3678-3p, hsa-miR-3681-5p, hsa-miR-3689a-3p, hsa-miR-3689b-3p, hsa-miR-3689c, hsa-miR-377-5p, hsa-miR-3913-5p, hsa-miR-3926, hsa-miR-3942-5p, hsa-miR-421, hsa-miR-4257, hsa-miR-4263,
hsa-miR-4284, hsa-miR-4292, hsa-miR-4306, hsa-miR-4316, hsa-miR-4425, hsa-miR-4433a-5p, hsa-miR-4433b-5p, hsa-miR-4436a, hsa-miR-4436b-3p, hsa-miR-4458, hsa-miR-4488, hsa-miR-4500, hsa-miR-450a-1-3p, hsa-miR-4510, hsa-miR-4530, hsa-miR-4537, hsa-miR-455-3p, hsa-miR-4632-5p, hsa-miR-4640-3p, hsa-miR-4640-5p, hsa-miR-4644, hsa-miR-4646-5p, hsa-miR-4648, hsa-miR-4690-3p, hsa-miR-4695-5p,
hsa-miR-4697-5p, hsa-miR-4703-5p, hsa-miR-4704-5p, hsa-miR-4720-3p, hsa-miR-4722-5p, hsa-miR-4726-3p, hsa-miR-4726-5p, hsa-miR-4727-3p, hsa-miR-4728-5p, hsa-miR-4735-5p, hsa-miR-4739, hsa-miR-4747-5p, hsa-miR-4754, hsa-miR-4755-3p, hsa-miR-4756-5p, hsa-miR-4761-3p, hsa-miR-4768-3p, hsa-miR-4786-5p, hsa-miR-4804-3p, hsa-miR-484, hsa-miR-486-3p, hsa-miR-5000-3p, hsa-miR-5003-5p, hsa-miR-5008-5p, hsa-miR-504-5p,
hsa-miR-513b-5p, hsa-miR-516a-3p, hsa-miR-516b-3p, hsa-miR-5196-5p, hsa-miR-548aa, hsa-miR-548ah-5p, hsa-miR-548ap-3p, hsa-miR-548az-5p, hsa-miR-548n, hsa-miR-548s, hsa-miR-548t-3p, hsa-miR-548t-5p, hsa-miR-564, hsa-miR-5685, hsa-miR-5692a, hsa-miR-576-5p, hsa-miR-601, hsa-miR-6077, hsa-miR-6086, hsa-miR-6127, hsa-miR-6129, hsa-miR-6130, hsa-miR-6133, hsa-miR-6165, hsa-miR-631,
hsa-miR-634, hsa-miR-6499-3p, hsa-miR-650, hsa-miR-6500-3p, hsa-miR-6511a-5p, hsa-miR-6513-5p, hsa-miR-6515-5p, hsa-miR-6516-5p, hsa-miR-665, hsa-miR-6721-5p, hsa-miR-6731-5p, hsa-miR-6732-3p, hsa-miR-6735-5p, hsa-miR-6740-5p, hsa-miR-6756-5p, hsa-miR-6760-5p, hsa-miR-6764-5p, hsa-miR-6766-5p, hsa-miR-6771-3p, hsa-miR-6779-5p, hsa-miR-6780a-5p, hsa-miR-6785-5p, hsa-miR-6788-5p, hsa-miR-6791-5p, hsa-miR-6797-5p,
hsa-miR-6799-5p, hsa-miR-6801-5p, hsa-miR-6809-5p, hsa-miR-6832-3p, hsa-miR-6840-3p, hsa-miR-6843-3p, hsa-miR-6846-5p, hsa-miR-6848-3p, hsa-miR-6848-5p, hsa-miR-6849-3p, hsa-miR-6849-5p, hsa-miR-6851-3p, hsa-miR-6873-5p, hsa-miR-6878-5p, hsa-miR-6879-5p, hsa-miR-6883-5p, hsa-miR-6886-3p, hsa-miR-6895-5p, hsa-miR-7106-5p, hsa-miR-7162-5p, hsa-miR-744-5p, hsa-miR-769-3p, hsa-miR-7843-5p, hsa-miR-7847-3p, hsa-miR-7977,
hsa-miR-8085, hsa-miR-873-3p, hsa-miR-877-5p, hsa-miR-887-5p, hsa-miR-92a-1-5p, hsa-miR-92b-5p, hsa-miR-95-5p, hsa-miR-9500, hsa-miR-98-5p
